# PMC8140076-41467 2021 23294 MOESM3 ESM.xlsx-Skeletal Muscle Somite-PAX3 PAX3

Organism: Homo sapiens
Source: Enrichr library Rummagene transcription factors
Set type: gene sets mined from supplementary tables of open-access papers
Resource: https://rummagene.com/

Genes (28):
- ALDH1A2 (aldehyde dehydrogenase 1 family member A2)
- CDH11 (cadherin 11)
- COL3A1 (collagen type III alpha 1 chain)
- CXCL12 (C-X-C motif chemokine ligand 12)
- FGF17 (fibroblast growth factor 17)
- FGF8 (fibroblast growth factor 8)
- FOXC1 (forkhead box C1)
- FOXC2 (forkhead box C2)
- FOXD1 (forkhead box D1)
- GATA4 (GATA binding protein 4)
- GATA6 (GATA binding protein 6)
- HAND2 (heart and neural crest derivatives expressed 2)
- HES7 (hes family bHLH transcription factor 7)
- LFNG (LFNG O-fucosylpeptide 3-beta-N-acetylglucosaminyltransferase)
- MEOX1 (mesenchyme homeobox 1)
- MEOX2 (mesenchyme homeobox 2)
- MESP1 (mesoderm posterior bHLH transcription factor 1)
- MESP2 (mesoderm posterior bHLH transcription factor 2)
- MIXL1 (Mix paired-like homeobox)
- PAX7 (paired box 7)
- RIPPLY2 (ripply transcriptional repressor 2)
- SCX (scleraxis bHLH transcription factor)
- TBX18 (T-box transcription factor 18)
- TBX6 (T-box transcription factor 6)
- TCF15 (transcription factor 15)
- TNNI1 (troponin I1, slow skeletal type)
- UNCX (UNC homeobox)
- WNT3A (Wnt family member 3A)

Study: PMC8140076
